Organism: Homo sapiens
Source: miEAA, NPInter mature

microRNAs (3):
- hsa-miR-185-3p
- hsa-miR-186-3p
- hsa-miR-503-3p

microRNA set: WBSCR16
